Set: scarb2
Species: Homo sapiens
Database: Harmonizome dataset GeneRIF Biological Term Annotations
Description: scavenger receptor class B, member 2. The protein encoded by this gene is a type III glycoprotein that is located primarily in limiting membranes of lysosomes and endosomes. Earlier studies in mice and rat suggested that this protein may participate in membrane transportation and the reorganization of endosomal/lysosomal compartment. The protein deficiency in mice was reported to impair cell membrane transport processes and cause pelvic junction obstruction, deafness, and peripheral neuropathy. Further studies in human showed that this protein is a ubiquitously expressed protein and that it is involved in the pathogenesis of HFMD (hand, foot, and mouth disease) caused by enterovirus-71 and possibly by coxsackievirus A16. Mutations in this gene caused an autosomal recessive progressive myoclonic epilepsy-4 (EPM4), also known as action myoclonus-renal failure syndrome (AMRF). Alternatively spliced transcript variants encoding different isoforms have been found for this gene.[provided by RefSeq, Feb 2011] (NCBI Entrez Gene Database, 950)
Set type: biological term
Association: gene-biological term associations from literature-supported statements describing functions of genes
Measurement: association by literature curation

Genes (5):
SELPLG, CSNK1A1, SPRR2B, SCARB2, G3BP2
